KCNH6 (Homo sapiens): relations recorded in MSigDB transcription factor motif sets

KCNH6 has its expression controlled by FOXJ1; GCM1; HNF1A; JUN; PITX2; SMAD4.